Organism: Homo sapiens
Source: ChEA3 tissue library, brain
Content: genes co-expressed with the factor in samples of this tissue

Co-expressed genes (300):
PTPRS, CDHR5, PRRC2B, CELSR2, MEGF8, KMT2D, PRRC2A, TNRC18, SDC3, LRP1, AGRN, CLIP2, UBR4, KIF1B, PLEC, TNPO2, ARHGAP35, NUMA1, SREBF2, ATP9A, LLGL1, PLXNB2, HIPK2, SBF1, RAI1,
FAM168A, CELSR3, ADGRB2, TMEM132A, MPRIP, CHD3, DCHS1, MAZ, SYNGAP1, ADGRL1, TTYH3, DDR1, MTCL2, YWHAG, KIF1A, DDX17, GNB1, PKD1P1, NOTCH1, ZC3H7B, HECTD4, ZSWIM8, MGRN1, SPTAN1, KIF21B,
ELFN2, PIP4K2B, CDC42BPB, RP11-958N24.1, SYT13, WASH5P, APC2, CICP14, TSSK5P, INTS1, SGSM2, ZZEF1, AGAP1, UBA1, TAOK2, RERE, AL034550.1, ATP2A2, CTIF, NLGN2, NCAM1, TRIO, SLC34A3, PLXNB1, SPEG,
GTPBP1, SEPTIN3, GRIN2D, ATG2A, GSK3B, ABCA3, PITPNM1, FADS2, LRRC4B, GRIK5, AFF4, RNF213, OBSCN, AGAP2, ARHGEF11, TMEM178B, HNRNPL, DYNC1H1, AP2B1, HDAC5, LMTK3, MAPT, MAP4, NYAP1, PRR12,
EFNA2, HYOU1, NCOR2, HTT, RP11-1212A22.1, IGLON5, TTBK1, ADD1, TIMP2, CACNA1H, ATP1B1, BAG6, RIMS4, SPTBN2, MLLT6, AJAP1, GPSM1, KDM5C, MAGED4, EXOC7, ABAT, BSN, SCARB2, ARHGEF12, ZNF445,
FASN, SEC16A, PCDH1, LENG8, NFE2L1, LONRF2, SCAF1, CIC, DLG5, DDX39B, RP11-662B19.1, PNMA2, WNK2, PACS1, ATP2B4, GPC1, ABHD2, SLC9A3, SLC4A8, CACNG7, DDX6, MECP2, CLASP2, PDZD4, KSR1,
PPFIA3, IGSF9B, ARHGEF9, CELF3, LMTK2, C14orf132, STRN4, SHISAL1, TMEM63B, PLXNA1, B3GAT1, KIAA1671, ATCAY, POLR2A, B4GALNT4, SLC35E2B, LTBP4, PRKCSH, CACNA1C, ADCY1, KIF5C, EXTL3, NOVA2, PACS2, ADAR,
ATN1, NEO1, WDFY3, NFASC, ASTN1, IGSF3, NRXN2, RUSC2, GIGYF1, MTSS2, NMNAT2, NCS1, CTNND2, CRB2, SYT11, CMTM4, CASTOR2, PPP1R9B, CNTFR, DLG4, DAZAP2, SORT1, LDB1, NF1, PSAP,
SRCAP, WNK1, ARHGEF2, NR2C2, SCRN1, LHFPL4, APBA1, GDI1, CAMSAP3, RLIM, BCR, FAM199X, HERC2, INSYN1, NFAT5, SCAP, NTRK2, EEF2, FAM168B, ATXN1, SCN3B, RUSF1, GOLGA3, DPYSL3, KIF3C,
EVI5L, SIN3B, MARCHF4, CELF5, APP, MAPK8IP3, CDS2, FBXL19, FAM131B, BMPR2, PLXND1, PREX1, PLPPR2, LASP1, DCLK2, ARFGAP1, PHF1, L1CAM, CHPF, RALGPS1, BLTP2, SMG1, PALM, USP11, MAST1,
NSG2, MSI2, GIT1, CHD6, GRK2, BRSK1, TUBGCP6, DYNC1LI2, C4A, MIB2, BPNT2, TUB, PTPRF, FZR1, NEURL4, CLEC16A, MYO9B, RP11-206L10.2, NPIPA1, ABR, PHLDB1, FEM1B, GBF1, MAP3K9, ZYG11B,
SMARCC2, LAMB2, SELENON, ADAMTS10, MYORG, CADM4, CLSTN3, CUL9, NEGR1, NCKAP5L, GNAO1, CEP170B, OBSL1, PRKAR1A, ZNF532, MICAL3, MAN2C1, ANKRD52, SORCS2, CCAR2, INPP4A, RAB11FIP4, RP11-848G14.5, TMPPE, MRC2

Transcription factor: FOXK1 (forkhead box K1)
